GO term: S100 protein binding
Species: Gallus gallus
Database: Gene Ontology annotations
Description: Binding to a S100 protein. S100 is a small calcium and zinc binding protein produced in astrocytes that is implicated in Alzheimer's disease, Down Syndrome and ALS.
Identifier: GO:0044548
Synonyms: S100 binding
Parent terms: is a protein binding
Aspect: molecular function
Evidence codes: IBA biological aspect of ancestor; IEA electronic annotation; IPI physical interaction; ISS sequence or structural similarity

Genes annotated directly (2):
- FGF1 (fibroblast growth factor 1): enables, ISS
- CALD1 (caldesmon 1): enables, IPI with S100A6 PMID:8925441

Genes annotated directly: enables, IBA; IEA (4):
- S100A1 (S100 calcium binding protein A1)
- S100A11 (S100 calcium binding protein A11)
- S100A6 (S100 calcium binding protein A6)
- S100B (S100 calcium binding protein B)

Genes annotated directly: enables, IEA (5):
KCNK3 EZR ATP2A2 CACYBP ANXA11
